microRNA set: positive regulation of calcium ion transmembrane transporter activity
Species: Homo sapiens
Database: miEAA, miRPathDB GO Biological process mature

microRNAs (2):
hsa-miR-196b-5p, hsa-miR-4260
